Organism: Homo sapiens
Source: miEAA, NPInter mature

microRNAs (86):
- hsa-miR-106a-3p
- hsa-miR-106b-3p
- hsa-miR-1202
- hsa-miR-1256
- hsa-miR-125b-2-3p
- hsa-miR-1269a
- hsa-miR-1276
- hsa-miR-1285-3p
- hsa-miR-1299
- hsa-miR-130a-3p
- hsa-miR-130b-3p
- hsa-miR-1323
- hsa-miR-139-3p
- hsa-miR-148a-3p
- hsa-miR-148b-3p
- hsa-miR-152-3p
- hsa-miR-153-3p
- hsa-miR-17-3p
- hsa-miR-192-3p
- hsa-miR-2054
- hsa-miR-20a-3p
- hsa-miR-20b-3p
- hsa-miR-21-3p
- hsa-miR-2113
- hsa-miR-2114-3p
- hsa-miR-215-5p
- hsa-miR-218-1-3p
- hsa-miR-300
- hsa-miR-301a-3p
- hsa-miR-301b-3p
- hsa-miR-302a-3p
- hsa-miR-302b-3p
- hsa-miR-302c-3p
- hsa-miR-302d-3p
- hsa-miR-302e
- hsa-miR-3065-3p
- hsa-miR-3140-3p
- hsa-miR-3183
- hsa-miR-3189-3p
- hsa-miR-323b-3p
- hsa-miR-326
- hsa-miR-330-3p
- hsa-miR-338-3p
- hsa-miR-34b-3p
- hsa-miR-372-3p
- hsa-miR-373-3p
- hsa-miR-381-3p
- hsa-miR-4253
- hsa-miR-4272
- hsa-miR-4293
- hsa-miR-4295
- hsa-miR-4317
- hsa-miR-448
- hsa-miR-454-3p
- hsa-miR-508-3p
- hsa-miR-509-3p
- hsa-miR-511-5p
- hsa-miR-513b-5p
- hsa-miR-517b-3p
- hsa-miR-518c-3p
- hsa-miR-519a-3p
- hsa-miR-519b-3p
- hsa-miR-519c-3p
- hsa-miR-519d-3p
- hsa-miR-520a-3p
- hsa-miR-520b-3p
- hsa-miR-520c-3p
- hsa-miR-520d-3p
- hsa-miR-520e-3p
- hsa-miR-520g-3p
- hsa-miR-520h
- hsa-miR-526b-3p
- hsa-miR-545-3p
- hsa-miR-548o-3p
- hsa-miR-548t-5p
- hsa-miR-548v
- hsa-miR-561-3p
- hsa-miR-583
- hsa-miR-603
- hsa-miR-612
- hsa-miR-618
- hsa-miR-635
- hsa-miR-642a-5p
- hsa-miR-654-3p
- hsa-miR-766-3p
- hsa-miR-93-3p

microRNA set: PEX5L
